Organism: Sus scrofa
Source: Gene Ontology annotations
Aspect: biological process
Further genes annotated only to more specific terms: 2083
Evidence codes: IEA electronic annotation

Genes annotated directly: involved in, IEA (65):
- ABCC6 (ATP binding cassette subfamily C member 6)
- ANKH (ANKH inorganic pyrophosphate transport regulator)
- AP3B1 (adaptor related protein complex 3 subunit beta 1)
- ATF2 (activating transcription factor 2)
- BMP2 (bone morphogenetic protein 2)
- CELF3 (CUGBP Elav-like family member 3)
- CHD2 (chromodomain helicase DNA binding protein 2)
- CHRD (chordin)
- CTNNBL1 (catenin beta like 1)
- CUL3 (cullin 3)
- CUL4B (cullin 4B)
- DALRD3 (DALR anticodon binding domain containing 3)
- DIS3L (DIS3 like exosome 3'-5' exoribonuclease)
- DLX3 (distal-less homeobox 3)
- ECE1 (endothelin converting enzyme 1)
- EDN1 (endothelin 1)
- EDNRA (endothelin receptor type A)
- EDNRB (endothelin receptor type B)
- ENPP1 (ectonucleotide pyrophosphatase/phosphodiesterase 1)
- EXOSC3 (exosome component 3)
- EXOSC4 (exosome component 4)
- EXOSC6 (exosome component 6)
- FBN1 (fibrillin 1)
- GATA3 (GATA binding protein 3)
- GATA6 (GATA binding protein 6)
- GLI2 (GLI family zinc finger 2)
- GTF2B (general transcription factor IIB)
- HDAC3 (histone deacetylase 3)
- IKBKE (inhibitor of nuclear factor kappa B kinase subunit epsilon)
- IWS1 (interacts with SUPT6H, CTD assembly factor 1)
- JUNB (JunB proto-oncogene, AP-1 transcription factor subunit)
- MAFB (MAF bZIP transcription factor B)
- MECP2 (methyl-CpG binding protein 2)
- MYD88 (MYD88 innate immune signal transduction adaptor)
- NANOG (Nanog homeobox)
- NFIB (nuclear factor I B)
- NFKB1 (nuclear factor kappa B subunit 1)
- NFKBIZ (NFKB inhibitor zeta)
- NKX2-1 (NK2 homeobox 1)
- NOTCH1 (notch receptor 1)
- NOX4 (NADPH oxidase 4)
- NPC1 (NPC intracellular cholesterol transporter 1)
- PDGFB (platelet derived growth factor subunit B)
- POLR1B (RNA polymerase I subunit B)
- POU5F1 (POU class 5 homeobox 1)
- PRICKLE1 (prickle planar cell polarity protein 1)
- PSAP (prosaposin)
- PVALB (parvalbumin)
- RARS2 (arginyl-tRNA synthetase 2, mitochondrial)
- RBM14 (RNA binding motif protein 14)
- REN (renin)
- RHBDF2 (rhomboid 5 homolog 2)
- RIGI (RNA sensor RIG-I)
- RXRA (retinoid X receptor alpha)
- SLC1A1 (solute carrier family 1 member 1)
- SLC3A1 (solute carrier family 3 member 1)
- SOX4 (SRY-box transcription factor 4)
- SOX9 (SRY-box transcription factor 9)
- TAF10 (TATA-box binding protein associated factor 10)
- TBR1 (T-box brain transcription factor 1)
- TFAP2B (transcription factor AP-2 beta)
- TNFRSF1A (TNF receptor superfamily member 1A)
- VPS54 (VPS54 subunit of GARP complex)
- WNK4 (WNK lysine deficient protein kinase 4)
- WNT3A (Wnt family member 3A)

GO term: gene expression
The process in which a gene's sequence is converted into a mature gene product (protein or RNA). This includes the production of an RNA transcript and its processing, as well as translation and maturation for protein-coding genes.
Identifier: GO:0010467
Parent terms: is a macromolecule biosynthetic process
Child terms with annotated genes: RNA-templated transcription (3); cytokine production (14); production of molecular mediator of immune response (27); DNA-templated transcription (508); RNA processing (720); mRNA export from nucleus (50); protein maturation (437); mitochondrial gene expression (80); protein biosynthetic process (453)
